Organism: Homo sapiens
Source: RegNetwork

Targets (1336):
CDH15, SPN, LPIN3, FUT6, HPN, DTWD2, ANKRD39, COL8A2, NPY4R, ST8SIA2, ADCK5, GABRA5, SUB1, CRTAM, STAP1, BICDL3P, SLC27A2, PARM1, ELP6, SOX8, RAB3IL1, NUDT1, FUT8, H2BC8, ADAM19,
KRT80, TRAF3, TMEM255B, JADE1, COL12A1, ANTXR1, FBXL15, ALKBH2, SSBP2, VPS37D, LY6G5C, PTGER4, CPED1, LMO1, ISCU, RAB13, BASP1, TCP11, NETO2, UBR4, LINC01144, CELA1, CEBPE, SPI1, PIK3R5,
YPEL1, PYGL, BLCAP, DENND1C, COMT, FUT3, ARL4A, TMEM119, ELAPOR2, LINC01554, TINF2, ISLR, FNBP1, RPL32, RNF150, EHD2, PTPN7, MMP16, DEFB1, NPR1, LINC00574, A2ML1, PRIM2, KHNYN, STAG1,
SGTA, MRGPRF, TBX21, NOB1, PCDHGB7, RNF215, LOC284632, UBA1, GPX2, HNRNPUL1, RNASE4, CA2, GRAP2, CLDN9, TNFRSF8, SCN4B, DEF6, BCAS1, AKAP12, MYH3, GNA15, UBASH3A, RTN2, CDC37, DECR1,
SPATA20, TM7SF3, FOXA3, CLNK, DDX17, DEGS2, GCSAM, KRT17, PDIK1L, SLC36A1, CFAP45, DHRS1, MLF2, ODAD1, PLEK, ICAM2, SKAP1, VIM, TTC22, ISM2, VTA1, HAS3, EBF3, RBM24, PXDC1,
PCDHGB6, AKAP14, CACNG4, MTF2, NOTUM, EDEM2, PPIB, IL4I1, POLD4, SOAT2, DARS1, NDST3, DNAH7, FGF21, IFI35, IKZF3, SRRM1, ATXN1, LSR, GSDMA, LINC00518, P2RY8, EZH2, RHOB, ESS2,
SNAP29, NOP9, RSAD1, RAB37, GATAD1, RARA, GRHL3, CISH, EXT1, MAP7, KRT14, SMCO4, PLXNB3, EVL, FOXA1, CPNE4, FAM25G, TLK1, KCNE1, COMTD1, ATP6V1G2, SCN8A, AIF1L, THBS1, TLR7,
NLRP12, OLFML3, CLCF1, MAP3K5, CNEP1R1, MORN2, SGK1, FAM25C, DHX16, HCG27, YAP1, N4BP2, PPFIA4, DHRS2, PXN, H2BC18, CXCL16, SP140, IL20RB, KCNJ6, ZNF805, ANG, CASKIN2, USP20, HLA-DPB1,
LRRC45, SYS1-DBNDD2, PISD, ATL1, ARPC3, TNS4, ZNF3, AGR2, ESM1, BCAS4, PRSS48, CYP1B1, OFD1, KATNAL1, MLLT3, SEC14L5, NHLRC1, NUP214, SCAND3, S100A2, FADS3, AOC2, ROR1, MYLIP, PSMD3,
PTP4A1, LPAR2, PMP22, DYNLL2, EDN1, PLCB1, ABL1, CDK5RAP3, SNORA68, RERG, MRPL52, PGLYRP4, ADAMTS8, FOXA2, ARHGEF10L, TFAP2A, IGLL5, MYOG, RWDD3, CD80, PRAME-AS, RGS3, OMA1, HEYL, KRT5,
BCL2A1, RHOXF2B, CCDC116, MTRNR2L4, GJB3, HLA-DMA, ENC1, KRTDAP, NCALD, TAP2, SLC60A2, RIPOR3, MAGEC2, GPR55, COL1A2, MYC, SLC39A13, STAT3, ST6GALNAC1, MALAT1, MRPL38, ST3GAL1, TBX1, EPHA3, WDR11,
RIF1, TCTN3, CEMIP2, HOXB9, RAB5IF, LINC00620, FNTB, ITGB1BP1, TNFRSF9, NUBP1, ISG20L2, CAMK2D, EPB41L4B, ARRDC3-AS1, HLA-DQA1, FAM220A, SUDS3, TLR10, APBB2, CEACAM1, FAAP20, ZNF280B, EFNA4, SLC30A5, CHRNB1,
CITED2, CCDC144CP, IRAG2, ERMN, GREB1, HOOK2, LOC100130987, LINC02716, CCND1, DPYSL3, PLEKHJ1, G6PC1, MTERF1, SERPINH1, DUSP13B, H4C14, SLC2A5, METTL25B, ASCL1, LAMP1, SULT2B1, IL1B, TKFC, LITAF, CALML3,
DHX8, DNMT3A, POMK, ADAMTS1, CRYZL1, BDH2, BRCA1, SLC39A5, MAPK1, LRG1, CD300A, CXADR, ADRM1, RGS16, AANAT, TAFA2, AP4E1, KRT6C, SULT1A4, MLPH, CD70, NFIL3, CCDC175, ELF3, SF3A2,
PSMD9, CTSH, SAP130, CEACAM21, MICALL2, GYS1, SOX9, NEAT1, KRT16, RUFY4, KRTCAP2, MARK2, BOD1, IL21R, CLEC17A, PPM1J, RAET1E, GLTP, SEMA6A, TM4SF5, SLC25A1, CPN2, VAT1L, DDX47, CORO1C,
SDC1, UROS, HAMP, TUBGCP2, IKZF2, TRIB2, TMBIM1, TMEM156, DOK7, NR3C1, STIM1, ZMIZ1-AS1, SHISA2, ATG16L1, BEST1, NRSN2, CYTIP, RAPGEFL1, ARHGAP32, DPEP1, CXCR1, TRIM46, CD63, ZG16B, HSD3B7,
MAGEA9, RTN4R, OLA1, MTPAP, C1orf220, BAMBI, SDCBP2, MAGEA12, RASGRP1, HEMGN, SIK3, COPZ1, CDH5, ITGAL, TRIB1, EGR2, VARS1, SEC16A, CBLN2, C2CD4D-AS1, CD19, PRPSAP1, GATA3-AS1, CHD9, DDX11L2,
NR2F1-AS1, ARMC12, SFRP4, PCDHGA10, PAK6, CDS2, DOP1A, HEPACAM, CORO1A, AHCY, GLTPD2, DLK1, CARMIL2, GPRC5A, CILK1, CAV1, MTFMT, INSYN2B, C1orf198, ARFRP1, NEK5, NEURL3, SLC4A8, HPD, KAT5,
MYOF, ALG10, MOGAT2, HEPH, SH3GL3, NECAB2, PDHA1, CAPS, IGFL3, CAPG, DMRT2, C1S, HS1BP3, NBPF1, ALOX5AP, LOC285847, ELN, CA5A, NME1-NME2, CAPN2, BHLHE40, NXPH3, GINS4, H1-6, FMNL3,
STAM2, LINC02875, PCYT1B, CITED1, CD22, AJUBA, CD37, PGK1, ETFB, NSG2, GEMIN8, PTPRC, JUNB, PCDHB5, CCN2, APH1A, SMIM14, FKBP5, NOP53, SEMA7A, KRT15, ZSCAN31, RAB36, CA11, KRT31,
NRG1, JSRP1, EEIG2, EID2B, SHD, ZNF341, SPHK1, FABP3, PRNP, CKM, IL36G, WARS1, PHLDA1, CCDC6, STAR, ERCC4, SLC13A3, RND3, ZNF217, SNORD1C, NYAP1, IL1A, RHD, SLC16A14, ZFP36L2,
HCFC1, RGS13, CROCCP2, ERAP2, FGF18, SBSN, YARS2, SDR42E1, ZIM2, SULF2, RNASEH2A, GRPR, ANXA8, CREM, TMEM191A, GDF7, LINC01126, ANXA2P2, SMNDC1, ALDH1A1, EIF3F, TDRD1, SFI1, NME1, RAB38,
H1-3, ABCA10, PFDN4, SDF2L1, SERHL2, FERMT1, KISS1R, ANO3, OPTN, GOLPH3L, GRIN2A, KHK, ANXA2R, WDR38, PAFAH2, SELL, CCNK, KRT6A, STK17A, LYL1, LRRC4C, MYO16, MRPL39, EFHD1, EOLA2,
GP1BB, SEPTIN5, FCRL2, SEMA3C, LILRB1, DIP2B, TSLIG3C, MB, ARHGAP27, HLA-DMB, IRX4, ACSS1, CRYM, IL2RG, FOXL1, TTF2, LZTS1, MAPKAPK3, SLC38A12, LOXL1, KRT75, MICAL2, TFEC, NHERF1, ANKRD6,
ZNF365, PPM1F, PPIP5K2, BAX, CMBL, CD7, SPDL1, PRAME, ANKRD36B, TESC, SUFU, ECD, FBXW7, POLR3E, PLEKHA6, TLR6, RPL18A, TESPA1, BASP1-AS1, COL6A3, CTDSP1, SCARA5, AP4B1, PTHLH, PTK2B,
CDH24, FHL1, TGM2, FGFBP2, APOC1, TMEM114, TMEM51-AS1, TXNRD2, FAM184A, PCNA-AS1, SCD, KRT1, MRGBP, SNRPE, IFI27, LOC730101, CXorf58, NEDD9, CTCFL, ALCAM, RAB27A, DYNLRB1, CLSTN2, TNFRSF21, CASP14,
PLEKHS1, CENPX, RMI2, HLA-DQA2, PALS2, DUSP22, CSF1, LYZ, C2CD4B, NUDT3, NR0B2, GPRC5B, IL12RB1, TMEM253, SLC26A9, RRP9, HECTD1, ADGRG6, RGS1, MAPK14, SCAF11, APOBEC3H, PITPNC1, RPL10A, APOO,
GOLT1A, CCL14, CLTC, AOC3, OSBPL10, GLI1, DIRC3, MYBPH, UBAC1, CDK3, CLU, BCLAF1, CXCR3, NDUFAF6, MYEOV, CARMIL3, TP53AIP1, TLCD1, TRPM5, GNAI1, PMF1, AGR3, TNXB, CDK15, PRODH2,
MAML2, HLA-DQB1, ALS2CL, VPS18, RCL1, DMKN, MYL12A, CEMIP, CIITA, GTPBP2, PLA1A, FAM131C, AADAT, PTPRU, HVCN1, GJB4, PROC, VWA7, ASNSD1, CLDN16, HLA-DRB1, COL1A1, ETV4, CCDC142, ZNF746,
TTPAL, HSH2D, FIBCD1, NRP2, AHCYL1, MMP10, SLC29A1, SNX20, ZBTB20, HINT3, VPS13D, DIPK1A, CDH11, PLCG2, ADTRP, SELPLG, ADD2, KLHL30, SAMSN1, SIK2, CALB2, FCER2, SNRNP200, GPR19, KLHL22,
TEX15, RGPD8, ALPL, DCAF11, NOD2, CTTNBP2NL, FZD5, TIPARP, SNX18, PPARD, TREX1, PI4KA, MYCN, CALML5, NPL, ITGA4, DGAT2, RPS4X, SHOC1, AKR1C1, PTGS1, DYNC1H1, RPRM, ZNF595, RHOH,
CDKL1, RADIL, LZTR1, CRKL, RPEL1, CHRNG, BCL2L1, CD8A, LRRC71, VEZT, RND2, MGAT5B, LOC730668, ANAPC2, H3C6, H4C4, ACKR3, EGLN3, CCR7, TAGLN, ACAN, SULT1A2, KCNK2, CD82, ROS1,
TRIM24, LAT, EFNB1, FMNL1, HOXC5, GRB2, ARHGAP15, PPP2R5C, CCDC144BP, TNFRSF17, PTPRB, DSCR8, TMEM233, SOCS2, DSEL, QRFP, DCTPP1, GSE1, IL6, FGF1, LINC00910, HSD17B14, CREB5, C3orf36, PCP4,
GGTLC2, LINC01588, LSM4, ZCCHC7, PDE1C, MAGEC1, WDR54, DGKI, CHD4, EBI3, FITM1, PPIL2, TTC31, GNAT1, KDM5B, IRF8, LAMC3, SCRN2, PCDHA8, AIG1, BUB1, DHRS4L1, STARD13, MDP1, PSMB9,
CHL1, FSIP2, CTAG2, CXCL17, PPFIBP2, RPL18AP3, TPD52L2, GRK5, SRXN1, H3C2, ZNF786, CYREN, ALOX15B, ANKRD30BL, CAMK2N1, ARRDC3, RHOF, NAPSA, NUCLEOLIN, FAM43A, GFM2, H2AC6, HDAC7, RAB34, PCDHAC1,
PRPF6, POLR2J3, LIX1, NR1H3, GSC, HCN2, SNAI1, AFTPH, DACT3, SERPIND1, HAO2, TWIST2, ZNF219, MND1, CREB3L2, TBX6, SOX4, COG1, PRKCB, H19, NFATC4, TMEM92, NIBAN3, APOB, SCEL,
TMEM154, HOXB5, APMAP, EPB41L2, ANK1, GH1, TOP3B, B9D1, BDNF, BCR, FAM78A, IRF2, ZNF334, CCDC124, RBM17, APBB1IP, SLC7A7, ACE, CASP10, TOMM6, MYL2, SLC12A9, CIMIP5, PALLD, LINC01140,
RGS4, SLC7A5, ITPR1, RIN1, CCL2, SCNN1G, PDGFRA, PDS5A, PROM2, PRR15L, ENO3, CARS1, NSD2, MCM5, CAP2, NUP160, MIR1915HG, EPHA4, LGALS7B, BCL2, LGALS7, SOST, TMC7, SRP9, PTGIR,
HLA-DPA1, MAGEA2, CCDC71L, LINC02418, LRRK2, METTL5, TPM1, TCEA2, INHBA, PTPRE, LEF1, IRF2BP2, CELF2, LINC01089, CHI3L2, TMEM14A, PRICKLE4, TSPAN12, MAP4K5, CYB561, CCR5, RSPH14, OSER1, H2BC21, ASPSCR1,
STAT6, NSMAF, CEBPB, ACBD4, STAG2, GPR183, DHRS4-AS1, DNAH14, RP9P, FLNB, SRL, TAL1, DLX2, GADD45G, ARFGAP2, MYL11, CXCR4, PARP3, SLC35D4, LINC01749, ID1, EPHB1, FIBP, MYBPC3, HLA-DRA,
DAD1, TKTL1, ZGPAT, IGF2, TMEM51, FAHD2B, KRT19, CNP, RNF43, ICE1, NAT9, PIK3R1, SRSF6, TRAPPC5, PDS5B, ZMYND8, LCP1, CRB2, H3C7, DDX39B, SLC47A1, SULT2A1, FGD6, H2BC10, GPR37L1,
BECN1, CSTA, H2AC4, MBNL3, TNFAIP3, VWDE, CEP250, STAT5A, CST9, SMARCE1, CRYBG1, PCK2, TCF12, DSCR4, PCNA, KPNB1, LYPD3, GPATCH4, SGPP2, TANGO2, DHRS13, TBC1D8, MAGEA3, BTLA, LUZP4,
KATNBL1, DTX4, H3C1, ARHGEF25, HAS1, RASAL3, OPN5, IGFLR1, CFAP161, CPSF1, EPOP, KRT222, COL23A1, ZNF460, IL23R, POU2F2, RBM4, RNASET2, UBE2L6, KIRREL1, PARP14, CASP8, METAP1, LSM11, PTPRS,
UPK2, EPB41, CLUL1, TP53RK, ATAD2, USP9X, RUNX3, NHEJ1, NOP10, ACSS2, SMCO1, GPR61, DENR, FOXC2, TAF1C, PERP, FBXW4P1, ARL4D, MYH8, CDKL4, SOX18, GPR84, RALGAPA1, KIAA0930, ELOVL2,
ATP13A4, SCN3A, ANO1, PHF19, RAMP1, PSME1, SIRPB1, DNMT3B, SNAI2, GPR15LG, NACC1, P2RY10, STEAP1, HTRA1, ENPP2, AHCYL2, PDE4DIP, AGO2, RCC1, IRF9, DDAH2, FITM2, RGPD5, C5orf46, RUBCNL,
H2BC6, ZFP36, ZBTB45, GPRC5C, VPS36, RHOC, ZBTB32, TMEM270, HECW2, MYH14, GBA1LP, FUT5, FRS3, EIF5A, NEK6, PTK6, C20orf203, HTR1E, MYO3B, TMEM132D, RNASE7, CD55, EGFLAM, TRAPPC3, DCLRE1B,
NFKBIL1, NDC1, MMP28, SOCS1, ROCK1P1, LIPC, HIC1, S100A9, DMBT1, SLC4A1, IGSF1, SLC25A51, TCAM1P, PPP1R3B, ACO1, FANK1, FCRL5, IP6K3, DHRS4, CENPB, PLXNA2, CFAP68, PARD6B, SRCAP, GJD3,
CLTB, PDLIM3, ZC3H7A, CHD1L, LINC00261, SRGAP1, PLK2, UNC93A, ZNF843, GPR18, AHDC1, ID2, KLF1, KRT8, SYS1, TRPM4, APP, HOXC10, SEPHS2, ADIRF, MEIOB, RBM25, ASB6, RASGRP3, GATA3,
HOXA5, CLDN11, PENK, PRMT2IP, ZBBX, AFAP1L2, CDKN1C, SPATA2L, GPR156, PIP5K1C, RAI14, SMIM29, H2AZ2, RECQL5, GAS2, NBPF10, DLX3, JAG1, PLPP3, NECTIN4, PRDM1, FLRT3, FMOD, GPR132, PLK3,
SCIMP, COL27A1, AFDN, MOV10L1, CNNM2, ADORA1, TLR1, CD79A, ZNF280A, S100A10, SDE2, NECAB1, SPIB, TUBB1, CCR1, TAFA3, GPR87, ATN1, RHBG, MRO, SERPINA1, CBLN3, LINC01366, KCNH2, CD274,
LBP, ABTB2, NR6A1, FFAR1, LAMA3, TAF15, LY86, GAD1, KCNH1, GRB14, KISS1, C16orf54, PIGC, SGPL1, CCDC83, BCL6, HCST, ARTN, RHOXF2, TBC1D2B, FXYD1, TIPE2, ZNF587, PIM1, PLCD3,
FAM50B, ASH2L, C11orf86, SST, TOR2A, ZMIZ1, GNPDA2, RNF152, HSPB6, DMPK, IGFBP3, FZD2, NPNT, NKG7, PDZD9, C12orf57, H1-1, ACSM3, NCOA3, NIBAN2, FDFT1, H2BC5, BSCL2, PDRG1, NFKBIA,
AUTS2, GGT7, RAD51D, KLHDC10, MYH7, KRT13, NBN, ERBB3, JUP, SPG11, PCDHGA11, MYO1B, CPSF4L, FXYD3, ARPC1A, FUT8-AS1, ADRA1D, CATSPERG, CTSS, ABCA15P, EPHB3, INPP4B, ADRA2A, SHOX, MED23,
VEGFA, YDJC, SULT1A1, IGFL1, ZNF718, LRPPRC, RTBDN, UBE2V1, NEK8, CSAG1, ITGAX

Regulator: RAD21 (RAD21 cohesin complex component)
